Organism: Homo sapiens
Source: Harmonizome dataset TargetScan Predicted Conserved microRNA Targets
Set type: microRNA
Association: target gene-microRNA associations predicted using conserved miRNA seed sequences
Measurement: association by computational motif search

Genes (319):
ANGEL2 ELAPOR1 LRRC59 KCNB1 TENT5B BAZ2A GPS2 EEF1A1 VSTM4 KDM6A MAP1B ADRM1 NCKAP1 FOXN2 DPP8 TRIO MORN4 STX8 NRGN CACHD1 DNAJB12 PPARGC1A GID4 ETV5 FBH1
CSRNP3 RGS2 ASIC2 KCNS1 PLEC KRTAP11-1 UNC13D OSBPL8 FAM180B ZNF608 VAMP2 MED15 PPP2R3A PDPK1 GPR137 NPTX1 ABCB9 ZGPAT WWC3 CCR1 AP1M1 ARRB1 UBE2E2 TAF7L SEL1L
NFE2L1 C1orf210 MDGA1 SLC30A3 RNF222 PPP1R18 TPPP3 NAPB CCSER2 PTPN12 PHLPP2 SSR1 LINC03040 REEP5 ZNF24 PHF24 ABCD3 CCNI2 BCL2L10 TRAM2 LZTR1 MMP11 SOX4 CHP1 FOXO4
CAP1 PEA15 C6orf89 JPH4 ZC3H4 GLDN WDTC1 AP1M2 TRA2B NCAN ESRRG CHIC1 PPP4R3A SH2B3 FOXN3 RAB36 THSD4 PRM2 KCNJ6 ETS1 SLC35F5 FBXO11 EEPD1 GLG1 SHMT2
ATP9A NXPH3 C5orf63 TNKS GPR179 CTDSPL ADAMTS19 FNBP1 SMC1A DVL3 PALM2AKAP2 NOVA1 PPFIA2 CSF1 NAV2 SLAMF8 CREB1 GRIP2 RBFOX1 GLIS1 PPP1R12A AMMECR1L MTCL2 KCNH5 ZNF792
AKNA RTL9 SMAD3 USP31 TAF1 GMPPB TANC2 RYBP PDE3A ABLIM3 KLHL29 SDK2 NEDD4 SENP3 SAP30L KPLCE HSPA12B TCF19 ZNRF3 QKI KLF12 SNCA CHMP2B SAMD12 F13A1
UBE2W MAP3K11 CSNK1G1 GMNC ADGRA2 DUS1L COMMD10 PHC1 PCDH7 GABRA3 DISP2 CAMK2D CLDN19 KLHDC10 NDRG1 MIDEAS QTMAN PLPPR2 SRCIN1 ST8SIA2 FAM76A CREB3L2 CDH24 DGKG AAK1
CTDSP2 MAP2K4 RAD51D GSE1 MDGA2 SRRM4 TEAD3 INHBB ADRA2A CTDSP1 AXIN1 METTL17 CFL2 LURAP1 TCTA SYNPO2L JPH2 PDE2A HTR2C DESI1 DESI2 RAB11FIP5 RAB3B FOXJ3 SYVN1
PEAR1 HIF1AN TBC1D25 TCL1A PPP1R1B ZNF689 SLC1A4 MAPK8IP3 CREBZF ATG9A RANBP10 CALM3 MEF2C ZHX3 PLXNA2 CLDN4 TRAF1 OPN1MW PLCB3 CBX5 CAMK1G CFL1 GJC1 ETV6 MBD6
ACTR1A SHANK2 NXPH4 ZNF280D MOB3C CYP26B1 CELSR3 VGLL2 SSR3 RGS3 ZFHX2 PCDHA1 PCDHA7 PCDHA6 PCDHA3 PCDHA2 PCDHA4 PCDHAC2 PCDHAC1 PCDHA9 PCDHA12 FOXO3 CTNS PCDHA11 PCDHA10
PCDHA8 PCDHA5 PCDHA13 GRIN1 FBXO41 BACH2 UBOX5 LZTS3 CRELD1 NAV3 CHD5 PAK6 PFKFB2 HM13 SNX1 VANGL2 KCNAB2 FLNA ZNF710 TNRC6B PIM1 SPATA2 ACER3 ATG7 RIMS4
PSKH1 LOXL3 SYT7 ESS2 PURB WIZ ZDHHC18 NLGN4X GALNT10 SLITRK4 CREBRF PARM1 PSD3 CELSR1 PODNL1 TENT5C HAPSTR1 SORCS1 SSH2 AKAP5 CTNNBIP1 FHDC1 TAB3 KIF21B ST7L
TMEM231 ARPIN-AP3S2 AP3S2 NCS1 EXTL3 SMIM12 PPME1 RTL6 CLIC5 KMT2A ANKFY1 LRRC15 RC3H1 DNAL1 GATAD2B PLXDC1 DCAF17 NSD1 CYB561D1

Gene list: hsa-miR-4736
Link: http://www.targetscan.org/cgi-bin/targetscan/vert_70/targetscan.cgi?mirg=hsa-miR-4736
